Organism: Homo sapiens
Source: miEAA, miRTarBase mature

microRNAs (1):
- hsa-miR-125b-5p

microRNA set: PTH1R
